DOPR (hydrochloride)
Homo sapiens, Probes & Drugs

Targets (7):
- HTR2A (5-hydroxytryptamine receptor 2A): biochemical pActivity 7.16
- HTR2B (5-hydroxytryptamine receptor 2B): biochemical pActivity 7.16
- HTR1F (5-hydroxytryptamine receptor 1F): biochemical pActivity 5.5
- HTR1A (5-hydroxytryptamine receptor 1A): biochemical pActivity 5.5
- HTR2C (5-hydroxytryptamine receptor 2C): biochemical pActivity 8.96
- HTR1D (5-hydroxytryptamine receptor 1D): biochemical pActivity 5.5
- HTR1B (5-hydroxytryptamine receptor 1B): biochemical pActivity 5.5
